Organism: Sus scrofa
Source: Gene Ontology annotations
Aspect: biological process
Evidence codes: IEA electronic annotation

Genes annotated directly: involved in, IEA (4):
- SIRT2 (sirtuin 2)
- KCNQ1 (potassium voltage-gated channel subfamily Q member 1)
- SLC9A1 (solute carrier family 9 member A1)
- ATP2B4 (ATPase plasma membrane Ca2+ transporting 4)

GO term: cellular response to epinephrine stimulus
Any process that results in a change in state or activity of a cell (in terms of movement, secretion, enzyme production, gene expression, etc.) as a result of an epinephrine stimulus. Epinephrine is a catecholamine that has the formula C9H13NO3; it is secreted by the adrenal medulla to act as a hormone, and released by certain neurons to act as a neurotransmitter active in the central nervous system.
Identifier: GO:0071872
Synonyms: cellular response to adrenaline stimulus
Parent terms: is a cellular response to chemical stimulus; is a response to epinephrine
